Cell type: Stem cell, Skin of back
Species: Mus musculus
Database: CellMarker 2.0
Cell Ontology: CL:0000034
Papers: The aging skin microenvironment dictates stem cell behavior. Proceedings of the National Academy of Sciences of the United States of America 2020 (PMID 32094197)
Tissue: Skin of back
Condition: normal

Marker genes (2):
- KERATIN 24: experiment (PMID 32094197)
- Sox9 (SRY (sex determining region Y)-box 9): experiment (PMID 32094197)
